GO term: glycine catabolic process
Species: Danio rerio
Database: Gene Ontology annotations
Description: The chemical reactions and pathways resulting in the breakdown of glycine.
Identifier: GO:0006546
Synonyms: glycine breakdown; glycine catabolism; glycine degradation
Parent terms: is a glycine metabolic process; is a amino acid catabolic process; is a proteinogenic amino acid catabolic process
Aspect: biological process
Evidence codes: IEA electronic annotation

Genes annotated directly (1):
- gldc (glycine decarboxylase): involved in, IEA
